Relations of Homo sapiens NAGPA in curated interaction databases, through Pathway Commons

NAGPA interacts with ADGRE5 (IntAct/BioGRID) [PMID 28514442, 33961781]; AP2A1 (BioGRID/HPRD) [PMID 11723124]; AP2M1 (IntAct/BioGRID) [PMID 26186194, 28514442, 33961781]; BDKRB1 (IntAct/BioGRID) [PMID 28298427]; CALR (BioGRID) [PMID 33961781]; CCR8 (IntAct/BioGRID) [PMID 28298427]; CHRNA4 (BioGRID) [PMID 33961781]; DEGS1 (IntAct/BioGRID) [PMID 21988832]; E2F1 (BIND) [PMID 12808131]; EPS15 (BioGRID/HPRD) [PMID 11723124]; FADS3 (IntAct/BioGRID) [PMID 28514442, 33961781]; FSHR (IntAct/BioGRID) [PMID 28514442, 33961781]; FURIN (HPRD) [PMID 12058031]; LGALS1 (BioGRID) [PMID 33961781]; LRRC32 (BioGRID) [PMID 33961781]; MAX (BIND) [PMID 12808131]; MYC (BIND) [PMID 12808131]; NGLY1 (IntAct/BioGRID) [PMID 28514442, 33961781]; PCDHGA9 (BioGRID) [PMID 33961781]; RTN3 (BioGRID) [PMID 33961781]; SLAMF7 (IntAct/BioGRID) [PMID 26186194, 28514442, 33961781]; TAF1 (BIND) [PMID 12808131]; TGOLN2 (BioGRID) [PMID 35696571]; TMX1 (BioGRID) [PMID 33961781]; TSEN15 (BioGRID) [PMID 33961781].
NAGPA interacts with TYW3 (IntAct/BioGRID) [PMID 28514442, 33961781]; UBR3 (IntAct/BioGRID) [PMID 28514442, 33961781]; WDR54 (IntAct/BioGRID) [PMID 28514442]; ZHX2 (IntAct/BioGRID) [PMID 21988832].